Organism: Homo sapiens
Source: ChEA3 tissue library, other lower GI
Content: genes co-expressed with the factor in samples of this tissue

Co-expressed genes (300):
RAD23BP2, SLC25A6P5, CFTRP3, RP11-248C1.4, RP11-111N20.4, OR6C64P, CENPUP1, CRIPTOP2, DEFB129, DEFB108E, RP11-748L13.7, RP11-810P12.6, CALM2P1, BRD7P6, MTND3P21, DEFB105B, GRXCR2, RP11-1113L8.7, HMGB3P6, IMMP1LP2, RP1-302D9.5, MTND4P31, EFL1P2, NOTCH2P1, RP11-489C13.1,
MTND4LP17, OR2AJ1, RP11-1081M5.3, RP11-45H22.1, RP3-354J5.3, RP11-468N14.11, KRTAP21-1, AC098592.6, RP11-440D17.5, RP11-15P13.1, CTC-344H19.6, CCDC185, NXPH1, OR5H8, BNIP3P9, OR10A6, AC025750.7, AC078899.3, FCF1P6, ICE2P1, RP11-692C23.1, RP11-51L5.3, RP11-30K9.7, OR13C3, RP11-758G22.2,
ATF1P1, OR9Q1, MRPL15P1, AC008427.2, AC004980.8, RP11-98H4.1, GPR33, RP1-34B20.19, OSTCP2, HMGB3P3, KYNUP1, DDX3P3, RP11-366M4.12, AC079448.1, ATP5PBP2, AC018512.1, COX6CP15, RP11-7F18.1, CALM1P1, RPL26P3, BPIFB3, CTD-2206N4.1, DEFB134, RP1-91J24.1, ATP5PBP3,
RPL21P136, NTMT2, CCNYL3, TRPC5OS, ITGB8, RP11-561N12.8, HNRNPDLP3, RP11-583F2.6, RP11-231E6.3, RP11-151G12.2, RP11-1149M3.2, CDK7P1, MTND5P24, IFNA8, ARF4P2, HMGN2P41, HMGB3P31, RP5-1055C14.6, RP11-195C7.3, AC007563.4, RPL7P39, AC002069.6, RP11-401G5.1, RP3-452M16.1, RP5-837M10.1,
NEUROG1, NDUFA5P10, RP11-504P24.5, HMGB1P46, RPL23AP48, RP11-593F5.1, ARHGAP42P2, RP3-461P17.6, GALNT4, OR5AK2, PRELID3BP4, FCF1P3, RP11-501C14.7, RP5-1136G2.1, RP11-146E23.2, MTND5P23, RP6-24A23.6, DNAH8, ZNF807P, RP11-700P18.1, RP11-569A2.2, PLPPR1, LA16C-13E4.3, SMIM23, FMR1NB,
TAAR6, RP11-78F17.3, RPS29P28, RP11-9E13.4, DEFB107A, SEM1P1, CYP4F9P, MC4R, SATL1, PAICSP2, RP11-57G22.1, CYP1D1P, SFTPA2, ZNF519P4, ANAPC4, MTCO1P17, TM9SF3, RP11-241K18.2, GJE1, YWHAEP3, RP1-128M12.3, RP11-778D9.9, INS, KB-1589B1.4, RP3-522D1.2,
DEFB107B, RP11-143H17.1, RP13-52K8.1, MAP2K4P1, CYCSP6, BNIP3P29, RP1-190J20.2, CH17-248H7.3, OR7E115P, RPL7P43, HTR2C, OTX2, SLC39A12, BIRC3, BARHL2, RP11-564A8.8, CTD-2195M15.1, CEACAMP2, UBE2Q2P10, RP11-753C18.8, TECTB, MTND6P6, NTAN1P3, AC005539.2, MTND4P6,
DNAJA1P6, NDUFB1P1, OR7E116P, IL12A, CELA3A, ATP5MKP1, GPX6, EDDM3B, UQCRBP3, RP11-126D17.1, BNIP3P16, RP11-417L14.1, OR10H5, SCOCP1, AC091813.2, RP11-325L12.3, RP1-101G11.2, MTCO1P30, RP11-252P18.1, PRSS1, CPA2, PRSS3P2, HMGN1P13, PRSS3P3, TDRD15,
GEMIN2P2, RP11-51L5.5, KRT8P10, SLC13A4, CTD-3018O17.6, CABP2, PPP1R26P4, CPA1, RPS6P8, HNRNPA3P10, PTF1A, BIRC8, OR8G1, CELA2B, PSMA3P1, CTAGE1, NCAN, RP11-26J3.4, PLA2G1B, GOLGA6B, UBTFL8, BRDTP1, CNGA2, HNRNPH1P2, RP11-324H7.1,
LIPF, GS1-304P7.1, IGLC4, CPEB2, TFPI2, MSGN1, LRRC72, WDR64, HINT1P2, TMSB10P2, MTCYBP12, VN1R42P, FCF1P10, RP11-92C4.4, DEFB112, GRM8, PAX3, CELA3B, RP11-958J22.2, AMY2B, RP11-55K22.2, RP11-96L14.8, TMSB10P1, MRPL49P1, CNN2P7,
PNLIPRP1, RPSAP28, RP3-455H14.1, IRS4, SLC25A5P8, RP11-543E8.2, CRIPTOP4, HSPD1P21, FARSBP1, RP11-286H14.4, PPIAP15, WI2-2373I1.1, RP11-329A14.2, RP5-837J1.1, F5, AC004383.3, CRIP1P4, RP11-166J22.1, HNRNPRP2, LINC03041, RPSAP23, KLHL31, AC015922.7, SPEM1, NDUFB9P2,
MFRP, DLK1, RP11-95P2.4, MTHFD2P5, RP11-404E12.1, RP4-803A2.1, AC136352.2, CCKAR, SBF1P1, CYP11B2, SPRR2E, AC099535.4, MTND4P21, AC092646.2, GSG1L2, AC000077.2, BNIP3P34, IVL, AHCYP8, RP11-528M18.3, RP11-564C4.4, NECAP1P1, MTND6P16, FRG2IP, RP11-707M1.7

Transcription factor: SOX3 (SRY-box transcription factor 3)
